Gabaergic acs, Retina
Macaca fascicularis, singleCellBase

Subtypes: SCG2-ACB21:I28, wavy; TH; SST; SACs; Wiry cells; VIP-AC, spiny A12 amacrine cell; SCGN-AC (Spiny AC ); NPY-AC; SubstanceP-AC, thorny G21 ACs
Papers: Molecular Classification and Comparative Taxonomics of Foveal and Peripheral Cells in Primate Retina
Tissue: Retina

Markers, PMID 30712875 (1):
SCG2

Markers, PMID 30712875 (1):
TH

Markers, PMID 30712875 (1):
SST

Markers, PMID 30712875 (1):
CHAT

Markers, PMID 30712875 (1):
PYGM

Markers, PMID 30712875 (1):
- VIP (vasoactive intestinal peptide)

Markers, PMID 30712875 (1):
- SCGN (secretagogin, EF-hand calcium binding protein)

Markers, PMID 30712875 (1):
NPY

Markers, PMID 30712875 (2):
TACR1, TACR3
